Organism: Homo sapiens
Source: Enrichr library BioPlex 2017
Set type: proteins that physically interact with the named protein or belong to its complex
Resource: http://bioplex.hms.harvard.edu/

Genes (46):
- ABHD17B (abhydrolase domain containing 17B, depalmitoylase)
- ABHD18 (abhydrolase domain containing 18)
- ACSL4 (acyl-CoA synthetase long chain family member 4)
- B3GNT2 (UDP-GlcNAc:betaGal beta-1,3-N-acetylglucosaminyltransferase 2)
- CANT1 (calcium activated nucleotidase 1)
- EXT1 (exostosin glycosyltransferase 1)
- FPGS (folylpolyglutamate synthase)
- GALNT11 (polypeptide N-acetylgalactosaminyltransferase 11)
- GNL3L (G protein nucleolar 3 like)
- INTS7 (integrator complex subunit 7)
- ITPA (inosine triphosphatase)
- MCU (mitochondrial calcium uniporter)
- MGAT2 (alpha-1,6-mannosyl-glycoprotein 2-beta-N-acetylglucosaminyltransferase)
- MTCH1 (mitochondrial carrier 1)
- MTFP1 (mitochondrial fission process 1)
- MTNAP1 (mitochondrial nucleoid associated protein 1)
- MYO1D (myosin ID)
- NDUFA1 (NADH:ubiquinone oxidoreductase subunit A1)
- NSUN3 (NOP2/Sun RNA methyltransferase 3)
- POMGNT1 (protein O-linked mannose N-acetylglucosaminyltransferase 1 (beta 1,2-))
- POP4 (POP4 ribonuclease P/MRP subunit)
- PXYLP1 (2-phosphoxylose phosphatase 1)
- RAB15 (RAB15, member RAS oncogene family)
- RAD21 (RAD21 cohesin complex component)
- RBM15 (RNA binding motif protein 15)
- RPL23 (ribosomal protein L23)
- RPP38 (ribonuclease P/MRP subunit p38)
- RPS2 (ribosomal protein S2)
- SAMD1 (sterile alpha motif domain containing 1)
- SH3BP4 (SH3 domain binding protein 4)
- SLC10A7 (solute carrier family 10 member 7)
- SLC16A10 (solute carrier family 16 member 10)
- SLC20A2 (solute carrier family 20 member 2)
- SLC25A14 (solute carrier family 25 member 14)
- SLC25A16 (solute carrier family 25 member 16)
- SLC25A30 (solute carrier family 25 member 30)
- SLC38A10 (solute carrier family 38 member 10)
- TIMM29 (translocase of inner mitochondrial membrane 29)
- TM2D3 (TM2 domain containing 3)
- TMEM223 (transmembrane protein 223)
- TUBB1 (tubulin beta 1 class VI)
- TUBB3 (tubulin beta 3 class III)
- TUBB8 (tubulin beta 8 class VIII)
- TUBGCP4 (tubulin gamma complex component 4)
- XRCC3 (X-ray repair cross complementing 3)
- ZNF146 (zinc finger protein 146)

Gene set: TOR1AIP2
